Organism: Homo sapiens
Source: Harmonizome dataset GO Biological Process Annotations 2025
Set type: biological process
Association: gene-biological process associations from curated gene annotations
Measurement: association by literature curation

Genes (11):
DDX4, FKBP6, MOV10L1, PIWIL2, PIWIL4, SPNS1, SPOCD1, TDRD1, TDRD12, TDRD5, TDRD9

Set: gene silencing by piRNA-directed DNA methylation
Link: http://amigo.geneontology.org/amigo/term/GO:0141176
